meiotic metaphase I homologous chromosome alignment
Mus musculus, Gene Ontology annotations

A cell cycle process whereby homlogous chromosomes are positioned in a specific order and orientation at the metaphase plate (spindle equator) by the spindle machinery and centromere/kinetochore arrangement during meiosis I chromosome segregation. This alignment ensures that each daughter cell will receive the correct number of chromosomes during cell division.

Identifier: GO:0043060
Synonyms: meiotic metaphase I chromosome alignment
Parent terms: is a meiotic metaphase chromosome alignment; part of homologous chromosome segregation
Child terms with annotated genes: homologous chromosome orientation in meiotic metaphase I (2)
Aspect: biological process
Evidence codes: IMP mutant phenotype

Genes annotated directly (1):
- Mlh1 (mutL homolog 1): acts upstream of or within, IMP PMID:10385520

Further genes annotated to more specific terms (2):
- Zwint (ZW10 interactor)
- Brca2 (breast cancer 2, early onset)
